microRNA set: GO0045502 dynein binding
Species: Homo sapiens
Database: miEAA, miRWalk GO mature

microRNAs (28):
hsa-miR-1-3p, hsa-miR-100-5p, hsa-miR-101-3p, hsa-miR-122-5p, hsa-miR-1226-3p, hsa-miR-124-3p, hsa-miR-130b-3p, hsa-miR-153-3p, hsa-miR-16-5p, hsa-miR-186-5p, hsa-miR-18a-5p, hsa-miR-192-5p, hsa-miR-193b-3p, hsa-miR-196a-5p, hsa-miR-19b-3p, hsa-miR-21-5p, hsa-miR-215-5p, hsa-miR-340-5p, hsa-miR-373-3p, hsa-miR-375-3p, hsa-miR-425-3p, hsa-miR-615-3p, hsa-miR-7-5p, hsa-miR-744-5p, hsa-miR-877-5p,
hsa-miR-92a-3p, hsa-miR-93-3p, hsa-miR-93-5p
